myoglobinuria
Xenopus tropicalis, Alliance of Genome Resources disease annotations

A myopathy that is characterized by an increased urinary excretion of myoglobin.

Identifier: DOID:0080108
Synonyms: myoglobinurias
Parent terms: is a myopathy; is a Rhabdomyolysis
Evidence codes: IEA electronic annotation

Associated genes (5):
- lpin3 (lipin 3): implicated via orthology, IEA based on PAH1 (Sce)
- gsr (glutathione reductase): marker via orthology, IEA based on Gsr (Rno)
- lpin2 (lipin 2): implicated via orthology, IEA based on PAH1 (Sce)
- lpin1 (lipin 1): implicated via orthology, IEA based on LPIN1 (Hsa), PAH1 (Sce)
- pgam2 (phosphoglycerate mutase 2): implicated via orthology, IEA based on PGAM2 (Hsa)
